GO term: acylpyruvate hydrolase activity
Species: Canis lupus familiaris
Database: Gene Ontology annotations
Description: Catalysis of the reaction: a 3-acylpyruvate + H2O = a carboxylate + pyruvate.
Identifier: GO:0047621
Parent terms: is a hydrolase activity, acting on carbon-carbon bonds, in ketonic substances
Aspect: molecular function
Evidence codes: IEA electronic annotation

Genes annotated directly (1):
- FAHD1 (FAH domain containing oxaloacetate decarboxylase 1): enables, IEA
